Organism: Mus musculus
Source: miEAA, miRPathDB GO Biological process mature

microRNAs (1):
- mmu-miR-2861

microRNA set: histone deacetylation
